# WD40-repeat domain binding

Organism: Homo sapiens
Source: Gene Ontology annotations
Aspect: molecular function
Evidence codes: IDA direct assay; IEA electronic annotation; IPI physical interaction

Binding to a WD40 repeat domain of a protein. The WD40 repeat is a short structural motif of approximately 40 amino acids, often terminating in a tryptophan-aspartic acid (W-D) dipeptide. Several of these repeats are combined to form a type of protein domain called the WD domain.

Genes annotated directly (6):
- CCT6A (chaperonin containing TCP1 subunit 6A): enables, IPI with WRAP53 (part of protein localization to nucleus; part of telomere maintenance via telomerase; part of regulation of establishment of protein localization to telomere; part of telomere maintenance via telomerase) PMID:25467444
- CDC5L (cell division cycle 5 like): enables, IDA PMID:20176811
- DDB1 (damage specific DNA binding protein 1): enables, IPI with ERCC8 PMID:16949367; IPI with DDB1 PMID:16949367; IPI with DCAF12 PMID:16949367; IPI with DDB2 PMID:16949367; 1 more
- MAP1S (microtubule associated protein 1S): enables, IPI with WDR47 (has input WDR47) PMID:22523538
- MYB (MYB proto-oncogene, transcription factor): enables, IEA
- USP47 (ubiquitin specific peptidase 47): enables, IPI with FBXW11 PMID:19966869; IPI with BTRC PMID:19966869

Identifier: GO:0071987
Synonyms: beta-transducin repeat domain binding; WD domain binding
Parent terms: is a protein domain specific binding
